# glutaminyl-tRNA synthase (glutamine-hydrolyzing) activity

Organism: Bos taurus
Source: Gene Ontology annotations
Aspect: molecular function
Evidence codes: IBA biological aspect of ancestor; IEA electronic annotation

Catalysis of the reaction: L-glutamine + glutamyl-tRNA(Gln) + ATP = L-glutamate + glutaminyl-tRNA(Gln) + phosphate + ADP.

Genes annotated directly (3):
- GATB (glutamyl-tRNA amidotransferase subunit B): contributes to, IEA | enables, IEA
- GATC (glutamyl-tRNA amidotransferase subunit C): enables, IEA
- QRSL1 (glutaminyl-tRNA amidotransferase subunit QRSL1): contributes to, IEA; IBA | enables, IEA

Identifier: GO:0050567
Parent terms: is a carbon-nitrogen ligase activity, with glutamine as amido-N-donor; is a catalytic activity, acting on a tRNA
